Organism: Mus musculus
Source: Enrichr library ESCAPE
Set type: gene sets from embryonic stem cell studies: binding targets, perturbation responses, interactions and screen hits
Resource: http://www.maayanlab.net/ESCAPE/

Up-regulated or higher (277):
1700030P01Rik, 2500002B13Rik, 4921513H07Rik, 4930444M15Rik, 9330199F22Rik, A2m, Aard, Abce1, Abtb3, Acaa2, Acacb, Acot8, Acp6, Acss1, Adamtsl4, Adgre5, Agtrap, AI467606, Aire, AK3L1, Aldoc, Ampd3, Ano9, Aqp3, Arhgap12,
Arrdc3, Asph, Atp1a3, Atp2a3, AU015738, AU018574, BB182297, Bbs2, BC014805, BC021614, Bckdha, Birc2, Bmp4, Bub1, Capn5, Ccdc3, Ccpg1, Cd2ap, Cdyl2, Celsr1, Cep192, Cep55, Chek1, Chuk, Ckmt1,
Clcn2, Clk1, Clpx, Cnpy1, Cobl, Coq8a, Cox7a1, Coxfa4l2, Cpt1a, Crbn, Cripto, Crtac1, Crxos, Cryl1, Cyp2s1, D10Mgi24, D14Ertd725e, Ddc, Dhodh, Dnajc6, Dock6, Dpp7, E2f2, Ech1, Eif2s3y,
Eif4b, Emc2, Enox1, Epha4, Ephx1, Esco2, Esrrb, Etv4, Exoc5, Exosc9, Fabp3, Fam25a, Fam81a, Fblim1, Fbxo2, Fgf15, Fgf4, Fhod3, Fmc1, Fzd5, G2e3, Gas5, Gata6, Gdap10, Gfod1,
Gjb3, Gjb5, Gli2, Gmpr, Gpaa1, Grhl3, Gtsf1, H2bc8, Hck, Hebp1, Hk1, Icam1, Ifrd1, Igsf21, Ildr1, Impact, Inhbb, Itpka, Jam2, Kcnab1, Kdelr3, Kdm3a, Khdc3, Kit, Klf4,
Klf5, Klhl20, Krt42, Lama1, Lgals3, Lifr, Liph, Lnpep, Lrp2bp, Lrr1, Lrrc34, Ly6a, Ly6g6d, Ly6g6e, Manba, Mesp2, Mettl5, Mga, Atr, Mmp17, Morc1, Mpc1, Mras, Mri1, Msc,
Mylpf, Myo1f, Naip3, Nampt, Ndrg2, Nfib, Ngfr, Nid1, Nkap, Nos3, Notch4, Noxred1, Nphs1, Nptn, Nr0b1, Ntn1, Nufip2, Nupr1, Oas1g, Oip5os1, Ooep, Otx2, P3h1, Pcolce, Pcsk6,
Pde4d, Pde8a, Pfkp, Phyh, Pla2g10, Plaat3, Plcb4, Plod1, Pmaip1, Polr3gl, Pou4f2, Ppm1j, Pros1, Prr15l, Rabggtb, Rapgef3, Rasgrp2, Rec114, Retsat, Riok2, Rmnd5b, Rnf138, Robo4, Rpl3, Rpp25,
Rps24, Rtkn, Ryr3, Sapcd2, Sec24a, Sema4a, Septin1, Sf3b1, Sfswap, Sfxn3, Spp1, Sirt1, Slc11a1, Slc25a20, Slc25a36, Slc29a1, Slc44a1, Slc47a1, Slc52a3, Smarcd3, Smc5, Smim14, Snord22, Sohlh2, Xdh,
Sorl1, Spink1, Spry4, Srek1, St8sia1, Stag3, Stmn1, Stoml1, Syce1, Syce3, Tcf15, Tcl1, Tcp11l2, Tfcp2l1, Tfpi, Tgm2, Tle5, Tm4sf5, Tm7sf3, Tmem209, Tmem64, Tnfsf13, Tnnt1, Tob1, Tomm7,
Topbp1, Trib3, Trim63, Triml1, Trpm7, Tspan17, Tstd3, Tubb3, Txnip, Upp1, Usp28, Usp45, Utf1, Vax2, Vegfc, Vma22, Vps26a, Vps4b, Vps50, Wsb1, Zbtb11, Zfas1, Zfp383, Zfp42, Zfp638,
Zfp763, Zmym3

Down-regulated or lower (427):
1700123O20Rik, 2200002D01Rik, 2810457G06Rik, 6030432P03Rik, 9130008F23Rik, 9330159N05Rik, A930024E05Rik, AA517132, AA517471, Abcd4, Abhd5, Abracl, Acot1, Acta1, Actc1, Adcy6, Adgrl2, Aebp1, Aggf1, AI987986, Aif1l, Ak3, Akt1, AL022780, Amfr,
Ammecr1l, Amotl1, Amotl2, Anxa1, Anxa3, Anxa5, App, Arhgap29, Arhgap8, Arhgdib, Arhgef16, Arhgef17, Arhgef5, Arl4c, Armcx2, Arpc5, Arrb1, Atosb, AW743107, Axin2, Axl, B2m, B4galt2, Basp1, Bbx,
Bgn, Bicd2, Bmp1, Bnip2, Bst2, Ca2, Ca3, Ca4, Cacnb3, Calca, Cald1, Calm3, Calm5, Camkk2, Capn2, Card10, Cavin1, Ccdc86, Ccn1, Ccn2, Ccno, Cd24a, Cd276, Cdc42ep1, Cdcp1,
Cdkn1c, Cdkn2a, Cdkn2b, Cdx2, Cebpb, Cebpd, Cfl2, Cited2, Cldn6, Cldn7, Cldnd1, Clic4, Clu, Cnksr3, Cnn1, Cnn2, Col18a1, Col1a1, Col1a2, Col5a1, Col5a2, Commd3, Copg2, Crct1, Creb3,
Crlf1, Csf1, Csrp1, Cthrc1, Cxcl12, Cxcl16, Cyba, Cyfip2, D030041H20RIK, D030074K08Rik, D2Bwg1072e, D7Zem2, Dag1, Dbn1, Desi1, Dkk1, Dnaja2, Doc2a, Dpysl2, Dsp, Dusp14, Dusp22, Dusp4, Dysf, E2f6,
Efemp2, Efnb1, Egln3, Ehd2, Elmo3, Elovl1, Ercc5, Errfi1, Esrp1, Exoc3l4, Ext1, F11r, Fam89a, Fgfbp1, Fgfr1, Fgfrl1, Fhl1, Fkrp, Flnb, Flnc, Fndc3c1, Fndc4, Fos, Foxo4, Frmd4b,
Fst, Fstl1, Fzd2, Gadd45g, Gap43, Gas1, Gata2, Gbp2, Gbp2b, Gja1, Glipr2, Gng10, Gpc4, Grb10, Gsn, Gulp1, Gyg1, Hand1, Hbegf, Hes6, Hmgn3, Hnrnpl, Hoxa1, Hoxd9, Hpn,
Hspb2, Id2, Ier5, Igdcc4, Igf2bp1, Igfbp3, Igfbp4, Igk-V4, Ilk, Irf1, Irgm1, Irx3, Itga3, Jun, Kcnk1, Kctd10, Khsrp, Kif1a, Kif1c, Kirrel1, Klhdc8a, Klhl5, Kremen1, Krt18, Krt19,
Krt7, Krt8, Ldlr, Lef1, Lgals1, LHFP, Lhpp, Limd1, Limd2, Lin28a, Lmna, Lmo4, Lpar6, Lpcat1, Lpgat1, Lpp, Lrrn4, Lrig3, Lrp2, Lrrc1, Lsr, Ltb, Lxn, Lzic, Magea9,
Maged2, Map7d1, Mapkapk2, Mapre1, Marcks, Mast2, Mat2a, Mbnl3, Med22, Memo1, Mfn2, Micu2, Miip, Mmd, Mmp14, Mmp2, Mogat2, Morc4, Msl1, Mtmr4, Mxra8, Myh9, Myl9, Myo1c, Nabp2,
Nckap1, Ndnf, Ndst1, Nnat, Notch2, Notch3, Nts, Nuak1, Nudt18, Id3, Or1x2, Pacs2, Palld, Pard6b, Pard6g, Parva, Pawr, Pbx1, Pcdh1, Pcgf5, Pdgfa, Pdgfb, Pdgfrb, Pdgfrl, Pdlim2,
Pdlim7, Pea15a, Perp, Pgap4, Pgrmc1, Phc2, Phlda1, Phlda3, Pim1, Pitx2, Pak1, Pknox2, Plac1, Plekha2, Plekho1, Plin2, Plk2, Pls3, Pnrc1, Podxl, Pou3f1, Ppp1r1a, Prag1, Prkd2, Prmt2ip,
Prnp, Prom1, Prr5l, Prrc2a, Prss8, Prtg, Psmb8, Ptk7, Ptpn11, Ptpn21, Ptprf, Pxdc1, Pxdn, Pmp22, Rab15, Radil, Rbms1, Rbp1, Rcbtb2, Rdh10, Rdh11, Rhob, Rhoc, Rhou, Rhox6,
Rhox9, Ripor1, Rnf128, Rragd, Rras2, Ryk, S100a11, S100a6, Sack1h, Sall2, Sbsn, Selenon, Sema3e, Sema4c, Septin4, Serpine1, Serpine2, Serpinf1, Serpinh1, Sertad4, Sfmbt2, Sfrp2, Sh3glb1, Shb, Slc16a3,
Slc22a23, Slc25a24, Slc27a2, Soat1, Sorbs1, Sox1, Sox11, Sox3, Sparc, Ssbp2, Ssbp3, St3gal5, St6gal1, Stard10, Stk17b, Sufu, Sulf1, Susd6, Suv39h1, Syt13, T, Tacstd2, Tagln, Tapbp, Tax1bp3,
Tcaf1, Tceal9, Tcim, Tcpm1, Tead3, Tent5b, Tes, Tesk1, Tfdp1, Tgfbi, Thbs1, Tic1, Tinagl1, Tmbim6, Tmcc3, Tmem123, Tmem176b, Tmem54, Tmem88, Tmem98, Tnfaip1, Tnfrsf19, Tnnc1, Tor1b, Tpm1,
Tpm2, Tpm4, Tsku, Tspan7, Tubb6, Ube2e1, Ube2j1, Ube2r2, Ubqln2, Unc5b, Vcl, Vgll3, Vnn1, Vwa5a, Wbp1l, Wls, Wnt4, Wnt7b, Wnt9a, Wwtr1, Zdhhc6, Zdhhc9, Zfand3, Zfp319, Zfp608,
Zswim8, Zyx

Gene set: ESRRB-16767105
Study: PMID:16767105
